Organism: Homo sapiens
Source: Harmonizome dataset GO Molecular Function Annotations 2023
Set type: molecular function
Association: gene-molecular function associations from curated gene annotations
Measurement: association by literature curation

Genes (14):
SLC25A10, SLC25A11, SLC26A1, SLC26A10P, SLC26A11, SLC26A2, SLC26A3, SLC26A4, SLC26A5, SLC26A6, SLC26A7, SLC26A8, SLC26A9, UCP2

Set: sulfate transmembrane transporter activity
Catalysis of the transfer of sulfate ions, SO4(2-), from one side of a membrane to the other. (Gene Ontology, GO_0015116)
Link: http://amigo.geneontology.org/amigo/term/GO:0015116
